Disease: ectodermal dysplasia 13, hair/tooth type
Species: Homo sapiens
Database: GenCC gene-disease validity submissions
Identifier: MONDO:0044305

Genes (1):
- KREMEN1 (kringle containing transmembrane protein 1): moderate (autosomal recessive, Ambry Genetics); strong (autosomal recessive, Labcorp Genetics (formerly Invitae)) PMID:249534 PMID:17162372; moderate (autosomal recessive, PanelApp Australia) PMID:27049303 PMID:27550540; supportive (autosomal recessive, Orphanet) PMID:27049303 PMID:28813618
